# negative regulation of receptor guanylyl cyclase signaling pathway

Organism: Canis lupus familiaris
Source: Gene Ontology annotations
Aspect: biological process
Evidence codes: IBA biological aspect of ancestor; IEA electronic annotation

Any process that decreases the rate, frequency or extent of receptor guanylyl cyclase signaling pathway.

Genes annotated directly (4):
- PDE10A (phosphodiesterase 10A): involved in, IBA
- PDE11A (phosphodiesterase 11A): involved in, IBA
- PDE2A (phosphodiesterase 2A): involved in, IBA
- THBS1 (thrombospondin 1): involved in, IEA

Identifier: GO:0010754
Synonyms: negative regulation of cGMP-mediated signalling
Parent terms: is a negative regulation of signal transduction
Regulates: negatively regulates receptor guanylyl cyclase signaling pathway
